Disease: Pain in children
Species: Homo sapiens
Database: DisGeNET, all sources
UMLS: C3825414
Class: Sign or Symptom

Score below 0.1, mostly text-mined (12):
AMY1A, AMY1B, AMY1C, FDPS, FES, IDUA, RPS27, SCD, TTK, APLN, MPEG1, MIR375
